Col22a1
Mus musculus, miEAA, miRTarBase mature

microRNAs (7):
- mmu-miR-466f-3p
- mmu-miR-8106
- mmu-miR-134-5p
- mmu-miR-466q
- mmu-miR-669c-3p
- mmu-miR-467f
- mmu-miR-6902-3p
